# methylates

Organism: Homo sapiens
Source: Harmonizome dataset GeneRIF Biological Term Annotations
Set type: biological term
Association: gene-biological term associations from literature-supported statements describing functions of genes
Measurement: association by literature curation

Genes (29):
- ASH1L (ASH1 like histone lysine methyltransferase)
- ASH2L (ASH2 like, histone lysine methyltransferase complex subunit)
- CARM1 (coactivator associated arginine methyltransferase 1)
- CMTR2 (cap methyltransferase 2)
- DNMT3B (DNA methyltransferase 3 beta)
- DOT1L (DOT1 like histone lysine methyltransferase)
- EZH2 (enhancer of zeste 2 polycomb repressive complex 2 subunit)
- FOXO1 (forkhead box O1)
- FOXO3 (forkhead box O3)
- H3-4 (H3.4 histone, cluster member)
- HEMK1 (HemK methyltransferase 1, mitochondrial release factors N(5)-glutamine)
- HEMK2 (HemK methyltransferase 2, ETF1 glutamine and histone H4 lysine)
- HLA-DQA1 (major histocompatibility complex, class II, DQ alpha 1)
- IWS1 (interacts with SUPT6H, CTD assembly factor 1)
- KMT2A (lysine methyltransferase 2A)
- KRAS (KRas proto-oncogene, GTPase)
- NDUFAF7 (NADH:ubiquinone oxidoreductase complex assembly factor 7)
- NDUFS2 (NADH:ubiquinone oxidoreductase core subunit S2)
- NSUN2 (NOP2/Sun RNA methyltransferase 2)
- PITX2 (paired like homeodomain 2)
- PRDM2 (PR/SET domain 2)
- PRMT1 (protein arginine methyltransferase 1)
- PRMT6 (protein arginine methyltransferase 6)
- RBBP5 (RB binding protein 5, histone lysine methyltransferase complex subunit)
- RFX5 (regulatory factor X5)
- SETD7 (SET domain containing 7, histone lysine methyltransferase)
- SOX2 (SRY-box transcription factor 2)
- TFB1M (transcription factor B1, mitochondrial)
- WDR5 (WD repeat domain 5)
